Organism: Rattus norvegicus
Source: Rat Genome Database disease ontology annotations
Evidence codes: ISO sequence orthology

Genes annotated directly (1):
- Mir184 (microRNA 184): ISO from OMIM

Disease: EDICT Syndrome
Identifier: DOID:9002905
Synonyms: EDICT; ENDOTHELIAL DYSTROPHY, IRIS HYPOPLASIA, CONGENITAL CATARACT, AND STROMAL THINNING SYNDROME; familial keratoconus with early-onset anterior polar cataract; KERATOCONUS WITH CATARACT; KTCNCT; MIR184-RELATED CONDITION
Parent terms: is a keratoconus; is a syndrome; is a iris disease; is a corneal dystrophy; is a cataract
